Organism: Homo sapiens
Source: Harmonizome dataset HMDB Metabolites of Enzymes
Set type: metabolite
Association: protein-metabolite associations by manual literature curation
Measurement: association by literature curation

Genes (34):
- LIPC (lipase C, hepatic type)
- APOA5 (apolipoprotein A5)
- LIPG (lipase G, endothelial type)
- APOC3 (apolipoprotein C3)
- LPL (lipoprotein lipase)
- SLC27A1 (solute carrier family 27 member 1)
- CPT1A (carnitine palmitoyltransferase 1A)
- MOGAT1 (monoacylglycerol O-acyltransferase 1)
- DGAT1 (diacylglycerol O-acyltransferase 1)
- CD36 (CD36 molecule (CD36 blood group))
- CPT2 (carnitine palmitoyltransferase 2)
- MOGAT3 (monoacylglycerol O-acyltransferase 3)
- PNLIP (pancreatic lipase)
- P4HB (prolyl 4-hydroxylase subunit beta)
- PLB1 (phospholipase B1)
- DGAT2 (diacylglycerol O-acyltransferase 2)
- LIPA (lipase A, lysosomal acid type)
- APOB (apolipoprotein B)
- MGLL (monoglyceride lipase)
- PNLIPRP2 (pancreatic lipase related protein 2 (gene/pseudogene))
- MTTP (microsomal triglyceride transfer protein)
- LIPF (lipase F, gastric type)
- CETP (cholesteryl ester transfer protein)
- MOGAT2 (monoacylglycerol O-acyltransferase 2)
- APOE (apolipoprotein E)
- PNPLA4 (patatin like domain 4, phospholipase and triacylglycerol lipase)
- APOA4 (apolipoprotein A4)
- CES1 (carboxylesterase 1)
- LIPE (lipase E, hormone sensitive type)
- APOA1 (apolipoprotein A1)
- CEL (carboxyl ester lipase)
- PNLIPRP1 (pancreatic lipase related protein 1)
- CPT1B (carnitine palmitoyltransferase 1B)
- PNPLA3 (patatin like domain 3, 1-acylglycerol-3-phosphate O-acyltransferase)

Set: TG(18:4(6Z,9Z,12Z,15Z)/18:2(9Z,12Z)/22:6(4Z,7Z,10Z,13Z,16Z,19Z))
Link: http://www.hmdb.ca/metabolites/HMDB55451
